Gene list: GOBP_POSITIVE_REGULATION_OF_PROTEOLYSIS
Species: Homo sapiens
Database: MSigDB 2026.2.Hs, GO biological process
Description: positive regulation of proteolysis
Exact source: GO:0045862

Members (68):
- ADAM8 (ADAM metallopeptidase domain 8)
- ADAM9 (ADAM metallopeptidase domain 9)
- ADRA2A (adrenoceptor alpha 2A)
- ANGPTL8 (angiopoietin like 8)
- ANXA2 (annexin A2)
- ANXA2P2 (annexin A2 pseudogene 2)
- APOE (apolipoprotein E)
- APP (amyloid beta precursor protein)
- ASPH (aspartate beta-hydroxylase)
- ASTL (astacin like metalloendopeptidase)
- AURKAIP1 (aurora kinase A interacting protein 1)
- BAD (BCL2 associated agonist of cell death)
- BAG2 (BAG cochaperone 2)
- BAK1 (BCL2 antagonist/killer 1)
- CAPN3 (calpain 3)
- CASP8 (caspase 8)
- CCBE1 (collagen and calcium binding EGF domains 1)
- CFL1 (cofilin 1)
- CLEC3B (C-type lectin domain family 3 member B)
- CLN6 (CLN6 transmembrane ER protein)
- CR1 (complement C3b/C4b receptor 1 (Knops blood group))
- CYFIP2 (cytoplasmic FMR1 interacting protein 2)
- ENO1 (enolase 1)
- F12 (coagulation factor XII)
- FADD (Fas associated via death domain)
- FGFR4 (fibroblast growth factor receptor 4)
- FURIN (furin, paired basic amino acid cleaving enzyme)
- GRN (granulin precursor)
- GSK3B (glycogen synthase kinase 3 beta)
- GSN (gelsolin)
- HDAC2 (histone deacetylase 2)
- HPN (hepsin)
- HPSE (heparanase)
- IFNG (interferon gamma)
- IL1B (interleukin 1 beta)
- IST1 (IST1 factor associated with ESCRT-III)
- KLKB1 (kallikrein B1)
- MELTF (melanotransferrin)
- MMP14 (matrix metallopeptidase 14)
- MYH9 (myosin heavy chain 9)
- NKD2 (NKD inhibitor of Wnt signaling pathway 2)
- NLRC4 (NLR family CARD domain containing 4)
- NRDC (nardilysin convertase)
- OGT (O-linked N-acetylglucosamine (GlcNAc) transferase)
- PACSIN3 (protein kinase C and casein kinase substrate in neurons 3)
- PERP (p53 apoptosis effector related to PMP22)
- PLGRKT (plasminogen receptor with a C-terminal lysine)
- PRELID1 (PRELI domain containing 1)
- PRSS22 (serine protease 22)
- PSENEN (presenilin enhancer, gamma-secretase subunit)
- RCN3 (reticulocalbin 3)
- RHBDD1 (rhomboid domain containing 1)
- S100A10 (S100 calcium binding protein A10)
- SEMG1 (semenogelin 1)
- SEMG2 (semenogelin 2)
- SH3D19 (SH3 domain containing 19)
- SNX33 (sorting nexin 33)
- SNX9 (sorting nexin 9)
- STUB1 (STIP1 homology and U-box containing protein 1)
- SUFU (SUFU negative regulator of hedgehog signaling)
- TANK (TRAF family member associated NFKB activator)
- TBC1D10A (TBC1 domain family member 10A)
- TNF (tumor necrosis factor)
- TNFRSF1B (TNF receptor superfamily member 1B)
- TNP1 (transition protein 1)
- TNP2 (transition protein 2)
- TRIM32 (tripartite motif containing 32)
- VSIR (V-set immunoregulatory receptor)
